STON1-GTF2A1L (Homo sapiens): relations recorded in MSigDB transcription factor motif sets

STON1-GTF2A1L has its expression controlled by CBFA2T2; CBFA2T3; NF1; RUNX1.